Organism: Rattus norvegicus
Source: SMPDB, Enrichment Map gene sets
Note: members projected from human orthologs

Genes (4):
- Acat1 (acetyl-CoA acetyltransferase 1)
- Bdh1 (3-hydroxybutyrate dehydrogenase 1)
- Hmgcl (3-hydroxy-3-methylglutaryl-CoA lyase)
- Oxct1 (3-oxoacid CoA transferase 1)

Pathway: Succinyl CoA: 3-Ketoacid CoA Transferase Deficiency
Identifier: SMP0000569
